Relations of Homo sapiens ARFIP2 in curated interaction databases, through Pathway Commons

ARFIP2 interacts with AGTRAP (IntAct/BioGRID) [PMID 21516116, 25416956, 32296183]; AKT1 (BioGRID) [PMID 9312003]; APP (BioGRID) [PMID 21832049]; ARF1 (BIND/IntAct/BioGRID/HPRD) [PMID 9038142, 10623590, 31467278, 35271311, 35844135]; ARF3 (IntAct/BioGRID/HPRD) [PMID 9038142, 9312003, 35844135]; ARF4 (BioGRID) [PMID 35844135]; ARF5 (BioGRID/HPRD) [PMID 9038142, 11478794, 35844135]; ARF6 (IntAct/BioGRID/HPRD) [PMID 9312003, 11478794]; ARFIP1 (IntAct/BioGRID) [PMID 26186194, 28514442, 32296183, 33961781, 35271311]; ARL1 (BioGRID) [PMID 11792819, 12972563, 35844135]; ATXN3 (BioGRID) [PMID 29111377]; B3GAT1 (BioGRID) [PMID 34079125]; BICD1 (BioGRID) [PMID 28718761]; BICD2 (BioGRID) [PMID 28718761]; BLOC1S2 (IntAct/BioGRID) [PMID 32296183]; BRD4 (IntAct) [PMID 22761572]; C19orf25 (IntAct/BioGRID) [PMID 32296183]; CALM1 (BioGRID) [PMID 33961781]; CALM2 (BioGRID) [PMID 33961781]; CALM3 (BioGRID) [PMID 33961781]; CALML3 (BioGRID) [PMID 33961781]; CCAR1 (BioGRID) [PMID 35271311]; CDH1 (BioGRID) [PMID 25468996]; CDKN2A (BioGRID) [PMID 11792819]; CDR1 (IntAct/BioGRID) [PMID 32296183].
ARFIP2 interacts with CEP63 (IntAct/BioGRID) [PMID 25416956, 31413325]; CFTR (IntAct) [PMID 36012204]; CMTM5 (IntAct/BioGRID) [PMID 32296183]; CSNK2A2 (BioGRID) [PMID 35271311]; CYTH3 (IntAct/BioGRID) [PMID 32296183]; DDOST (BioGRID) [PMID 35271311]; DGAT2L6 (IntAct/BioGRID) [PMID 32296183]; DISC1 (IntAct) [PMID 31413325]; DMAP1 (IntAct/BioGRID) [PMID 32296183]; DTNBP1 (IntAct/BioGRID/HPRD) [PMID 16189514]; DUSP22 (IntAct/BioGRID) [PMID 28514442, 33961781]; ELOVL5 (BioGRID) [PMID 34079125]; EWSR1 (BioGRID) [PMID 24999758]; FADS6 (IntAct/BioGRID) [PMID 32296183]; FSD2 (IntAct/BioGRID) [PMID 32296183]; GOLGA2 (IntAct/BioGRID) [PMID 32296183]; GSG1 (IntAct/BioGRID) [PMID 32296183]; HAUS1 (IntAct/BioGRID) [PMID 25416956]; HGS (IntAct/BioGRID) [PMID 25416956]; HNF4A (BIND) [PMID 14988562]; HSPA1A (BioGRID) [PMID 33961781]; HSPA1B (BioGRID) [PMID 33961781]; HSPA7 (BioGRID) [PMID 33961781]; HTT (IntAct) [PMID 32814053]; IFT20 (BioGRID) [PMID 33961781].
ARFIP2 interacts with ING1 (BioGRID) [PMID 33961781]; ING5 (IntAct/BioGRID) [PMID 25416956]; ITGB3BP (IntAct/BioGRID/HPRD) [PMID 16189514, 25416956]; ITSN1 (BioGRID) [PMID 22558309]; KRT15 (IntAct/BioGRID) [PMID 25416956, 32296183]; KRT16 (IntAct/BioGRID) [PMID 32296183]; LAMP2 (IntAct) [PMID 32814053]; LAMTOR1 (BioGRID) [PMID 34079125]; LNX1 (IntAct/BioGRID) [PMID 32296183]; LY6D (IntAct/BioGRID) [PMID 21988832]; LYPD3 (IntAct/BioGRID) [PMID 26186194, 28514442, 33961781]; MAL2 (IntAct/BioGRID) [PMID 25416956, 32296183]; MAX (BIND) [PMID 12808131]; METTL3 (IntAct/BioGRID) [PMID 29507755]; MIEF1 (IntAct/BioGRID) [PMID 32296183]; MIEF2 (IntAct/BioGRID) [PMID 32296183]; MOV10 (BioGRID) [PMID 22658674]; MYC (BIND) [PMID 12808131]; NDRG4 (IntAct/BioGRID) [PMID 32296183]; NEURL1 (BioGRID) [PMID 26344197]; NFE2L2 (IntAct/BioGRID) [PMID 32911434]; NRDE2 (IntAct/BioGRID) [PMID 32296183]; NUP62 (IntAct/BioGRID) [PMID 32296183]; PBX3 (IntAct/BioGRID) [PMID 32296183]; PDLIM5 (BioGRID) [PMID 26344197].
ARFIP2 interacts with PFKM (BioGRID) [PMID 26344197]; PKNOX2 (IntAct/BioGRID) [PMID 32296183]; PLP2 (IntAct/BioGRID) [PMID 32296183]; PPIF (IntAct/BioGRID) [PMID 32296183]; PRPF40A (IntAct) [PMID 32814053]; RAB11A (BioGRID) [PMID 37232246]; RAB4A (BioGRID) [PMID 34079125]; RAB7A (BioGRID) [PMID 34432599]; RAC1 (BIND/IntAct/BioGRID/HPRD) [PMID 8670882, 9312003, 11346801, 11478794, 21988832, 26264872 and 2 more]; RAC2 (BIND/IntAct/BioGRID/HPRD) [PMID 11346801, 32296183]; RAC3 (IntAct/BioGRID) [PMID 32296183]; REEP5 (IntAct/BioGRID) [PMID 32296183]; REL (IntAct/BioGRID) [PMID 32296183]; RND1 (IntAct/BioGRID) [PMID 32296183]; RUSF1 (BioGRID) [PMID 33961781]; SARS1 (BioGRID) [PMID 26344197]; SCAMP1 (IntAct/BioGRID) [PMID 32296183]; SCAMP5 (IntAct/BioGRID) [PMID 32296183]; SDCBP (IntAct/BioGRID) [PMID 32296183]; SH3GLB1 (IntAct/BioGRID) [PMID 32296183, 32814053]; SMG9 (IntAct/BioGRID) [PMID 32296183]; SNX1 (BioGRID) [PMID 21988832]; SNX5 (BioGRID) [PMID 22863883]; SOCS2 (BioGRID) [PMID 21988832]; STAT3 (BioGRID) [PMID 21988832].
ARFIP2 interacts with STX6 (BioGRID) [PMID 34079125]; SYP (IntAct/BioGRID) [PMID 32296183]; TMEM17 (IntAct/BioGRID) [PMID 26638075]; TMEM255B (IntAct/BioGRID) [PMID 32296183]; TMEM31 (BioGRID) [PMID 33961781]; TRIM54 (IntAct/BioGRID) [PMID 25416956]; TRIM67 (BioGRID) [PMID 36215168]; TTPA (IntAct/BioGRID) [PMID 32296183]; USHBP1 (IntAct/BioGRID) [PMID 25416956]; XYLT1 (BioGRID) [PMID 33961781]; ZFPL1 (BioGRID) [PMID 34079125].
ARFIP2 is in a complex with ARF1 (CORUM) [PMID 26507660]; ARL1 (CORUM) [PMID 26507660]; PKD2 (CORUM) [PMID 26507660].